Organism: Homo sapiens
Source: Harmonizome dataset HMDB Metabolites of Enzymes
Set type: metabolite
Association: protein-metabolite associations by manual literature curation
Measurement: association by literature curation

Genes (34):
APOA1, APOA4, APOA5, APOB, APOC3, APOE, CD36, CEL, CES1, CETP, CPT1A, CPT1B, CPT2, DGAT1, DGAT2, LIPA, LIPC, LIPE, LIPF, LIPG, LPL, MGLL, MOGAT1, MOGAT2, MOGAT3,
MTTP, P4HB, PLB1, PNLIP, PNLIPRP1, PNLIPRP2, PNPLA3, PNPLA4, SLC27A1

Gene list: TG(16:1(9Z)/20:3n6/20:5(5Z,8Z,11Z,14Z,17Z))
Link: http://www.hmdb.ca/metabolites/HMDB48827
